Organism: Homo sapiens
Source: miEAA, NPInter mature

microRNAs (1):
- hsa-miR-106a-3p

microRNA set: RP11-708J19.1
